# PC(18:2(9Z,12Z)/18:1(11Z))

Organism: Homo sapiens
Source: Harmonizome dataset HMDB Metabolites of Enzymes
Set type: metabolite
Association: protein-metabolite associations by manual literature curation
Measurement: association by literature curation

Genes (77):
- PLD3 (phospholipase D family member 3)
- PLD6 (phospholipase D family member 6)
- ATP8A1 (ATPase phospholipid transporting 8A1)
- PLSCR4 (phospholipid scramblase 4)
- PITPNB (phosphatidylinositol transfer protein beta)
- CEPT1 (choline/ethanolamine phosphotransferase 1)
- PITPNM2 (phosphatidylinositol transfer protein membrane associated 2)
- CLC (Charcot-Leyden crystal galectin)
- ATP8A2 (ATPase phospholipid transporting 8A2)
- PLA2G2C (phospholipase A2 group IIC)
- ATP8B2 (ATPase phospholipid transporting 8B2)
- PLA2G2A (phospholipase A2 group IIA)
- PEBP1 (phosphatidylethanolamine binding protein 1)
- PITPNM1 (phosphatidylinositol transfer protein membrane associated 1)
- PNPLA6 (patatin like domain 6, lysophospholipase)
- ABCB4 (ATP binding cassette subfamily B member 4)
- ATP8B3 (ATPase phospholipid transporting 8B3)
- LRAT (lecithin retinol acyltransferase)
- ATP11A (ATPase phospholipid transporting 11A)
- PITPNA (phosphatidylinositol transfer protein alpha)
- PLTP (phospholipid transfer protein)
- LYPLA2 (lysophospholipase 2)
- ATP9A (ATPase phospholipid transporting 9A)
- ATP11B (ATPase phospholipid transporting 11B (putative))
- PLA2G12B (phospholipase A2 group XIIB)
- PLA2G2D (phospholipase A2 group IID)
- PLA2G2F (phospholipase A2 group IIF)
- CHKA (choline kinase alpha)
- PLA2G12A (phospholipase A2 group XIIA)
- PLB1 (phospholipase B1)
- PLD4 (phospholipase D family member 4)
- CHPT1 (choline phosphotransferase 1)
- LPCAT3 (lysophosphatidylcholine acyltransferase 3)
- PLD2 (phospholipase D2)
- PLA2G4C (phospholipase A2 group IVC)
- PCTP (phosphatidylcholine transfer protein)
- PLCD3 (phospholipase C delta 3)
- PLSCR1 (phospholipid scramblase 1)
- PLSCR3 (phospholipid scramblase 3)
- APOA5 (apolipoprotein A5)
- PTDSS1 (phosphatidylserine synthase 1)
- PLA2G3 (phospholipase A2 group III)
- LYPLA1 (lysophospholipase 1)
- PLA2G6 (phospholipase A2 group VI)
- PEBP4 (phosphatidylethanolamine binding protein 4)
- ATP8B1 (ATPase phospholipid transporting 8B1)
- PLA2G4B (phospholipase A2 group IVB)
- LPCAT2 (lysophosphatidylcholine acyltransferase 2)
- ATP10B (ATPase phospholipid transporting 10B (putative))
- PLA2G10 (phospholipase A2 group X)
- PLA2G1B (phospholipase A2 group IB)
- PEMT (phosphatidylethanolamine N-methyltransferase)
- PLA2G5 (phospholipase A2 group V)
- LCAT (lecithin-cholesterol acyltransferase)
- PLA2G4E (phospholipase A2 group IVE)
- PCYT1A (phosphate cytidylyltransferase 1A, choline)
- ARFGAP1 (ARF GTPase activating protein 1)
- ATP10A (ATPase phospholipid transporting 10A (putative))
- SCGB1A1 (secretoglobin family 1A member 1)
- ATP11C (ATPase phospholipid transporting 11C (ATP11C blood group))
- BDH1 (3-hydroxybutyrate dehydrogenase 1)
- PLSCR2 (phospholipid scramblase 2)
- PITPNM3 (PITPNM family member 3)
- PLA2G2E (phospholipase A2 group IIE)
- MOGAT2 (monoacylglycerol O-acyltransferase 2)
- LPCAT1 (lysophosphatidylcholine acyltransferase 1)
- PLSCR5 (phospholipid scramblase family member 5)
- PCYT1B (phosphate cytidylyltransferase 1B, choline)
- SGMS1 (sphingomyelin synthase 1)
- PLD1 (phospholipase D1)
- PLA2G4A (phospholipase A2 group IVA)
- PLA2G4D (phospholipase A2 group IVD)
- PLA2G15 (phospholipase A2 group XV)
- SGMS2 (sphingomyelin synthase 2)
- PLA2G4F (phospholipase A2 group IVF)
- ATP8B4 (ATPase phospholipid transporting 8B4 (putative))
- ATP10D (ATPase phospholipid transporting 10D (putative))

Link: http://www.hmdb.ca/metabolites/HMDB08136
